# Regulatory ncRNA Processing (GO:0070918)

Organism: Homo sapiens
Source: Enrichr library GO Biological Process 2026
Set type: genes annotated to a Gene Ontology biological process
Resource: http://www.geneontology.org/

Genes (40):
SNIP1 MAEL PUM1 TNRC6A TDRD6 PUM2 TRIM71 SPOUT1 PIWIL3 PIWIL1 AGO1 TERT HENMT1 PLD6 TARBP2 TDRD1 AGO2 GPAT2 TDRD7 AGO4 TSN PIWIL2 TDRD9 EXD1 TNRC6C
FKBP6 TNRC6B TSNAX MOV10L1 TDRD12 PNLDC1 TEX15 PRKRA AGO3 ZC3H7B ZC3H7A PIWIL4 DDX4 TDRKH DICER1
